# Nuclease

Organism: Homo sapiens
Source: Human Protein Atlas

Genes (127):
- AEN (apoptosis enhancing nuclease)
- AGO2 (argonaute RISC catalytic component 2)
- AGO3 (argonaute RISC catalytic component 3)
- ANG (angiogenin)
- ANKLE1 (ankyrin repeat and LEM domain containing 1)
- ANKZF1 (ankyrin repeat and zinc finger peptidyl tRNA hydrolase 1)
- APEX1 (apurinic/apyrimidinic endodeoxyribonuclease 1)
- APEX2 (apurinic/apyrimidinic endodeoxyribonuclease 2)
- CNOT6 (CCR4-NOT transcription complex subunit 6)
- CNOT6L (CCR4-NOT transcription complex subunit 6 like)
- CNOT7 (CCR4-NOT transcription complex subunit 7)
- CNOT8 (CCR4-NOT transcription complex subunit 8)
- CPSF3 (cleavage and polyadenylation specific factor 3)
- DCLRE1B (DNA cross-link repair 1B)
- DCLRE1C (DNA cross-link repair 1C)
- DDX1 (DEAD-box helicase 1)
- DFFB (DNA fragmentation factor subunit beta)
- DICER1 (dicer 1, ribonuclease III)
- DIS3 (DIS3 exosome endoribonuclease and 3'-5' exoribonuclease)
- DIS3L (DIS3 like exosome 3'-5' exoribonuclease)
- DIS3L2 (DIS3 like 3'-5' exoribonuclease 2)
- DNA2 (DNA replication helicase/nuclease 2)
- DNASE1 (deoxyribonuclease 1)
- DNASE1L1 (deoxyribonuclease 1 like 1)
- DNASE1L2 (deoxyribonuclease 1 like 2)
- DNASE1L3 (deoxyribonuclease 1L3)
- DNASE2 (deoxyribonuclease 2, lysosomal)
- DNASE2B (deoxyribonuclease 2 beta)
- DROSHA (drosha ribonuclease III)
- DXO (decapping exoribonuclease)
- ELAC1 (elaC ribonuclease Z 1)
- ELAC2 (elaC ribonuclease Z 2)
- ENDOD1 (endonuclease domain containing 1)
- ENDOG (endonuclease G)
- ENDOU (endonuclease, poly(U) specific)
- ENDOV (endonuclease V)
- ERCC4 (ERCC excision repair 4, endonuclease catalytic subunit)
- ERCC5 (ERCC excision repair 5, endonuclease)
- ERI1 (exoribonuclease 1)
- ERI2 (ERI1 exoribonuclease family member 2)
- ERI3 (ERI1 exoribonuclease family member 3)
- EXD2 (exonuclease 3'-5' domain containing 2)
- EXD3 (exonuclease 3'-5' domain containing 3)
- EXO1 (exonuclease 1)
- EXO5 (exonuclease 5)
- EXOG (exo/endonuclease G)
- EXOSC10 (exosome component 10)
- FAN1 (FANCD2 and FANCI associated nuclease 1)
- FEN1 (flap structure-specific endonuclease 1)
- G3BP1 (G3BP stress granule assembly factor 1)
- GEN1 (GEN1 structure-specific endonuclease)
- HARBI1 (harbinger transposase derived 1)
- HELZ2 (helicase with zinc finger 2)
- ISG20 (interferon stimulated exonuclease gene 20)
- ISG20L2 (interferon stimulated exonuclease gene 20 like 2)
- LACTB2 (lactamase beta 2)
- MEIOB (meiosis specific with OB-fold)
- MGME1 (mitochondrial genome maintenance exonuclease 1)
- MRE11 (MRE11 double strand break repair nuclease)
- MRPL44 (mitochondrial ribosomal protein L44)
- MUS81 (MUS81 structure-specific endonuclease subunit)
- MYG1 (MYG1 exonuclease)
- N4BP1 (NEDD4 binding protein 1)
- NOB1 (NIN1 (RPN12) binding protein 1 homolog)
- PAN2 (poly(A) specific ribonuclease subunit PAN2)
- PARN (poly(A)-specific ribonuclease)
- PDE12 (phosphodiesterase 12)
- PGBD5 (piggyBac transposable element derived 5)
- PIWIL1 (piwi like RNA-mediated gene silencing 1)
- PIWIL2 (piwi like RNA-mediated gene silencing 2)
- PLD3 (phospholipase D family member 3)
- PLD4 (phospholipase D family member 4)
- PLD6 (phospholipase D family member 6)
- PLSCR1 (phospholipid scramblase 1)
- PMS2 (PMS1 homolog 2, mismatch repair system component)
- PNLDC1 (PARN like ribonuclease domain containing exonuclease 1)
- PNPT1 (polyribonucleotide nucleotidyltransferase 1)
- POLD1 (DNA polymerase delta 1, catalytic subunit)
- PPP1R8 (protein phosphatase 1 regulatory subunit 8)
- PRORP (protein only RNase P catalytic subunit)
- PXDNL (peroxidasin like)
- RAD9A (RAD9 checkpoint clamp component A)
- RAG1 (recombination activating 1)
- RBBP8 (RB binding protein 8, endonuclease)
- REXO1 (RNA exonuclease 1 homolog)
- REXO2 (RNA exonuclease 2)
- REXO4 (RNA exonuclease 4)
- REXO5 (RNA exonuclease 5)
- RNASE1 (ribonuclease A family member 1, pancreatic)
- RNASE2 (ribonuclease A family member 2)
- RNASE3 (ribonuclease A family member 3)
- RNASE4 (ribonuclease A family member 4)
- RNASE6 (ribonuclease A family member 6)
- RNASE7 (ribonuclease A family member 7)
- RNASE8 (ribonuclease A family member 8)
- RNASEH1 (ribonuclease H1)
- RNASEH2A (ribonuclease H2 subunit A)
- RNASEK (ribonuclease K)
- RNASEL (ribonuclease L)
- RNASET2 (ribonuclease T2)
- SETMAR (SET and mariner transposase domain methyltransferase)
- SLFN11 (schlafen family member 11)
- SLFN13 (schlafen family member 13)
- SLFN14 (schlafen family member 14)
- SLX1A (structure-specific endonuclease subunit SLX1A)
- SLX1B (structure-specific endonuclease subunit SLX1B)
- SMG6 (SMG6 nonsense mediated mRNA decay factor)
- SND1 (staphylococcal nuclease and tudor domain containing 1)
- TATDN1 (TatD DNase domain containing 1)
- TATDN2 (TatD DNase domain containing 2)
- TATDN3 (TatD DNase domain containing 3)
- TDP1 (tyrosyl-DNA phosphodiesterase 1)
- TDP2 (tyrosyl-DNA phosphodiesterase 2)
- TREX1 (three prime repair exonuclease 1)
- TREX2 (three prime repair exonuclease 2)
- TRIR (telomerase RNA component interacting RNase)
- TSN (translin)
- USB1 (U6 snRNA biogenesis phosphodiesterase 1)
- WRN (WRN RecQ like helicase)
- XRN1 (5'-3' exoribonuclease 1)
- XRN2 (5'-3' exoribonuclease 2)
- YBEY (ybeY metalloendoribonuclease)
- ZC3H12A (zinc finger CCCH-type containing 12A)
- ZC3H12B (zinc finger CCCH-type containing 12B)
- ZC3H12C (zinc finger CCCH-type containing 12C)
- ZC3H12D (zinc finger CCCH-type containing 12D)
- ZRANB3 (zinc finger RANBP2-type containing 3)
